Organism: Homo sapiens
Source: Gene Ontology annotations
Aspect: molecular function
Evidence codes: IBA biological aspect of ancestor; IDA direct assay; IEA electronic annotation; ISS sequence or structural similarity

Genes annotated directly (4):
- ACSS2 (acyl-CoA synthetase short chain family member 2): enables, IEA; ISS
- ACSS3 (acyl-CoA synthetase short chain family member 3): enables, IDA PMID:28003429; IEA; IBA
- ACSS1 (acyl-CoA synthetase short chain family member 1): enables, IEA; ISS
- ACSM3 (acyl-CoA synthetase medium chain family member 3): enables, IEA; ISS

GO term: propionate-CoA ligase activity
Catalysis of the reaction: ATP + propanoate + CoA = AMP + diphosphate + propanoyl-CoA.
Identifier: GO:0050218
Parent terms: is a short-chain fatty acid-CoA ligase activity
